Disease: cancer
Species: Caenorhabditis elegans
Database: Alliance of Genome Resources disease annotations
Description: A disease of cellular proliferation that is malignant and primary, characterized by uncontrolled cellular proliferation, local cell invasion and metastasis.
Identifier: DOID:162
Synonyms: cancers; malignant neoplasm; malignant tumor; primary cancer
Parent terms: is a disease of cellular proliferation
Child terms with annotated genes: organ system cancer (1445); cell type cancer (1061)
Further genes annotated only to more specific terms: 1362
Evidence codes: IEA electronic annotation; IMP mutant phenotype; ISO sequence orthology

Associated genes (246):
- adm-4 (Disintegrin and metalloproteinase domain-containing protein 17 homolog): implicated via orthology, IEA based on Tace (Dme)
- afd-1: implicated via orthology, IEA based on cno (Dme)
- age-1: implicated via orthology, IEA based on Pi3K92E (Dme)
- ags-3: implicated via orthology, IEA based on pins (Dme)
- akt-1: implicated, IMP PMID:19249087
- alh-9 (Putative aldehyde dehydrogenase family 7 member A1 homolog): implicated via orthology, IEA based on Aldh7A1 (Dme)
- apx-1: implicated via orthology, IEA based on Delta (Dme)
- arx-6: implicated via orthology, IEA based on ARC19 (Sce)
- asna-1: implicated, IMP (ok938) PMID:33883621; IMP (sv42) PMID:20966125
- atg-4.1: implicated via orthology, IEA based on ATG4 (Sce)
- atg-4.2: implicated via orthology, IEA based on ATG4 (Sce)
- atl-1: implicated via orthology, IEA based on mei-41 (Dme)
- bir-2: implicated via orthology, IEA based on Diap1 (Dme)
- bub-3: implicated via orthology, IEA based on Bub3 (Dme)
- C29F7.3: implicated via orthology, IEA based on URA6 (Sce)
- C53B4.3: implicated, ISO PMID:19557190
- cal-1 (Calmodulin-like protein;EF-hand domain-containing protein): implicated via orthology, IEA based on CMD1 (Sce)
- cand-1: implicated, IMP PMID:20659444
- ccf-1: implicated via orthology, IEA based on Pop2 (Dme)
- ccr-4: implicated via orthology, IEA based on twin (Dme)
- cdc-42: implicated via orthology, IEA based on Cdc42 (Dme)
- cdgs-1: implicated via orthology, IEA based on CDS1 (Sce)
- cdk-1: implicated via orthology, IEA based on CDC28 (Sce)
- cdk-4: implicated, IMP PMID:25562820
- ceh-22: implicated, IMP PMID:33221682
- cep-1: implicated, IMP PMID:11696333
- chk-1: implicated via orthology, IEA based on grp (Dme)
- cin-4: implicated via orthology, IEA based on TOP2 (Sce)
- cmd-1: implicated via orthology, IEA based on CMD1 (Sce)
- cnt-1: implicated, IMP PMID:25853217
- cone-1: implicated via orthology, IEA based on ct (Dme)
- crn-1: implicated via orthology, IEA based on RAD27 (Sce)
- csk-1 (Serine-threonine/tyrosine-protein kinase catalytic domain-containing protein;Tyrosine-protein kinase csk-1): implicated via orthology, IEA based on Csk (Dme)
- cst-1: implicated via orthology, IEA based on hpo (Dme)
- cst-2: implicated via orthology, IEA based on hpo (Dme)
- cye-1 (G1/S-specific cyclin-E): implicated via orthology, IEA based on CycE (Dme)
- D1005.2: implicated via orthology, IEA based on UGP1 (Sce)
- daf-18: implicated, IMP (ok480) PMID:34288923; IMP (e1375) PMID:19853560 | implicated via orthology, IEA based on Pten (Dme)
- daf-2: implicated via orthology, IEA based on InR (Dme)
- DC2.5 (DeHydrogenases, Short chain): implicated via orthology, IEA based on Wwox (Dme)
- ddx-17: implicated via orthology, IEA based on DBP2 (Sce)
- depd-5: implicated via orthology, IEA based on IML1 (Sce)
- dhfr-1: implicated via orthology, IEA based on DFR1 (Sce)
- dhgd-1: implicated, IMP PMID:39009411
- dhs-5: implicated via orthology, IEA based on IFA38 (Sce)
- dhs-7: implicated via orthology, IEA based on Wwox (Dme)
- dhs-8: implicated via orthology, IEA based on Wwox (Dme)
- dib-1: implicated via orthology, IEA based on DIB1 (Sce)
- dlg-1: implicated via orthology, IEA based on dlg1 (Dme)
- dna-2: implicated via orthology, IEA based on DNA2 (Sce)
- dut-1: implicated via orthology, IEA based on DUT1 (Sce)
- E04F6.15: implicated via orthology, IEA based on Wwox (Dme)
- eaf-1: implicated, IMP PMID:21880729
- ell-1: implicated, IMP PMID:21880729
- endu-2: implicated, IMP (ku544) PMID:32049015
- F20D6.9: implicated via orthology, IEA based on CSE4 (Sce)
- F32A5.8: implicated via orthology, IEA based on Wwox (Dme)
- F40F8.1: implicated via orthology, IEA based on URA6 (Sce)
- F56F11.4: implicated via orthology, IEA based on RPT6 (Sce)
- fecl-1: implicated via orthology, IEA based on HEM15 (Sce)
- flad-1 (FAD synthase;Molybdenum cofactor biosynthesis protein-like region): implicated via orthology, IEA based on FAD1 (Sce)
- frh-1: implicated via orthology, IEA based on YFH1 (Sce)
- frm-7: implicated via orthology, IEA based on ex (Dme)
- gdi-1 (Rab GDP dissociation inhibitor): implicated via orthology, IEA based on GDI1 (Sce)
- gld-1: implicated, IMP (q485) PMID:37347777
- glp-1: implicated, IMP PMID:33221682; IMP PMID:26120834 | implicated via orthology, IEA based on N (Dme)
- gna-1: implicated via orthology, IEA based on GNA1 (Sce)
- gna-2 (glucosamine-phosphate N-acetyltransferase): implicated via orthology, IEA based on GNA1 (Sce)
- gsp-1: implicated via orthology, IEA based on GLC7 (Sce)
- gsp-2: implicated via orthology, IEA based on GLC7 (Sce)
- guk-1: implicated via orthology, IEA based on GUK1 (Sce)
- hecd-1: implicated via orthology, IEA based on UFD4 (Sce)
- hif-1: implicated, IMP (ia4) PMID:20520707
- hmg-3 (FACT complex subunit ssrp1-B): implicated via orthology, IEA based on POB3 (Sce)
- hmg-4 (FACT complex subunit SSRP1-A): implicated via orthology, IEA based on POB3 (Sce)
- hmp-2: implicated via orthology, IEA based on arm (Dme)
- hpk-1: implicated via orthology, IEA based on Hipk (Dme)
- hpo-8: implicated via orthology, IEA based on PHS1 (Sce)
- hsd-1: implicated via orthology, IEA based on ERG26 (Sce)
- hsd-2: implicated via orthology, IEA based on ERG26 (Sce)
- hsd-3: implicated via orthology, IEA based on ERG26 (Sce)
- hsp-90: implicated via orthology, IEA based on HSC82 (Sce)
- idh-1: implicated via orthology, IEA based on Idh (Dme)
- idi-1: implicated via orthology, IEA based on IDI1 (Sce)
- imb-3: implicated via orthology, IEA based on PSE1 (Sce)
- ina-1 (Integrin alpha ina-1): implicated, IMP (gm39) PMID:21572423
- ing-3: implicated, IMP (tm2530) PMID:19015549
- jnk-1: implicated via orthology, IEA based on bsk (Dme)
- K10H10.6: implicated via orthology, IEA based on Wwox (Dme)
- kin-18: implicated via orthology, IEA based on Tao (Dme)
- kin-19 (Casein kinase I isoform alpha): implicated via orthology, IEA based on HRR25 (Sce)
- kin-20: implicated via orthology, IEA based on HRR25 (Sce)
- kin-33: implicated via orthology, IEA based on grp (Dme)
- kin-34: implicated via orthology, IEA based on grp (Dme)
- let-23: implicated via orthology, IEA based on Egfr (Dme)
- let-363: implicated via orthology, IEA based on TOR1 (Sce)
- let-413: implicated via orthology, IEA based on SCRIB (Hsa), scrib (Dme)
- let-502: implicated via orthology, IEA based on Rok (Dme)
- let-526: implicated, IMP PMID:32494730
- let-60 (Ras protein let-60): implicated, IMP PMID:33221682; IMP (n1046) PMID:29956725 | implicated via orthology, IEA based on HRAS (Hsa), KRAS (Hsa), Ras85D (Dme)
- let-7 (ncRNA): implicated, IMP PMID:10706289
- let-711: implicated via orthology, IEA based on Not1 (Dme)
- let-767: implicated via orthology, IEA based on IFA38 (Sce)
- lev-11: implicated via orthology, IEA based on TPM4 (Hsa)
- lgl-1: implicated via orthology, IEA based on l(2)gl (Dme)
- lig-1: implicated via orthology, IEA based on CDC9 (Sce)
- lin-12: implicated via orthology, IEA based on N (Dme)
- lin-32: implicated via orthology, IEA based on ato (Dme)
- lin-35: implicated via orthology, IEA based on Rbf (Dme)
- lin-45: implicated via orthology, IEA based on RAF1 (Hsa), Raf (Dme)
- lsm-4: implicated via orthology, IEA based on LSM4 (Sce)
- magu-2: implicated via orthology, IEA based on sdt (Dme)
- mdf-2: implicated via orthology, IEA based on mad2 (Dme)
- mef-2: implicated via orthology, IEA based on Mef2 (Dme)
- mek-1: implicated via orthology, IEA based on hep (Dme)
- mek-2 (Dual specificity mitogen-activated protein kinase kinase mek-2): implicated via orthology, IEA based on Dsor1 (Dme)
- mel-32: implicated via orthology, IEA based on Shmt (Dme)
- met-1: implicated via orthology, IEA based on Set2 (Dme)
- metl-13: implicated, IMP (tm6870) PMID:37347777
- mlc-4: implicated via orthology, IEA based on sqh (Dme)
- mop-25.1: implicated via orthology, IEA based on HYM1 (Sce)
- mop-25.2: implicated via orthology, IEA based on HYM1 (Sce)
- mpk-1: implicated, IMP PMID:33221682 | implicated via orthology, IEA based on rl (Dme)
- msh-2: implicated via orthology, IEA based on MSH2 (Sce)
- msh-6: implicated via orthology, IEA based on MSH6 (Sce)
- mvk-1: implicated via orthology, IEA based on ERG12 (Sce)
- mys-1: implicated via orthology, IEA based on ESA1 (Sce)
- ncl-1: implicated via orthology, IEA based on brat (Dme)
- ndc-80: implicated via orthology, IEA based on NDC80 (Sce)
- nfm-1: implicated via orthology, IEA based on Mer (Dme)
- nfya-1: implicated, IMP (ok1174) PMID:34838796
- nmgp-1: implicated via orthology, IEA based on M6 (Dme)
- nprl-2: implicated via orthology, IEA based on NPR2 (Sce)
- nprl-3: implicated via orthology, IEA based on NPR3 (Sce)
- nsun-1: implicated via orthology, IEA based on NOP2 (Sce)
- ntl-2.1: implicated via orthology, IEA based on Rga (Dme)
- ntl-3: implicated via orthology, IEA based on Not3 (Dme)
- par-3: implicated via orthology, IEA based on baz (Dme)
- par-4: implicated via orthology, IEA based on Lkb1 (Dme)
- pas-6: implicated via orthology, IEA based on PRE5 (Sce)
- pat-3: implicated, IMP PMID:21572423
- pat-6: implicated via orthology, IEA based on parvin (Dme)
- pbs-3: implicated via orthology, IEA based on PUP3 (Sce)
- pfd-3: implicated via orthology, IEA based on PAC10 (Sce)
- pgk-1: implicated via orthology, IEA based on PGK1 (Sce)
- pgm-3: implicated via orthology, IEA based on PCM1 (Sce)
- pif-1: implicated via orthology, IEA based on PIF1 (Sce)
- pis-1: implicated via orthology, IEA based on Ptip (Dme)
- pisy-1: implicated via orthology, IEA based on PIS1 (Sce)
- pkc-3: implicated via orthology, IEA based on aPKC (Dme)
- pold-2: implicated via orthology, IEA based on POL31 (Sce)
- pole-1: implicated via orthology, IEA based on POL2 (Sce)
- pph-6: implicated via orthology, IEA based on PpV (Dme)
- ppk-1: implicated via orthology, IEA based on MSS4 (Sce)
- ppk-2: implicated via orthology, IEA based on MSS4 (Sce)
- pptr-1: implicated, IMP PMID:19249087
- pqn-15 (Prion-like-(Q/N-rich)-domain-bearing protein): implicated via orthology, IEA based on SNF2 (Sce)
- pro-1: implicated, IMP (na48) PMID:37347777
- pros-1: implicated via orthology, IEA based on pros (Dme)
- R10H10.7 (TTI1 C-terminal TPR domain-containing protein): implicated via orthology, IEA based on TTI1 (Sce)
- rab-5: implicated via orthology, IEA based on Rab5 (Dme)
- rabx-5: implicated via orthology, IEA based on Rabex-5 (Dme)
- rad-54.L: implicated via orthology, IEA based on okr (Dme)
- rbpl-1 (E3 ubiquitin-protein ligase RBBP6): implicated via orthology, IEA based on MPE1 (Sce)
- rbx-1 (RING-box protein 1): implicated via orthology, IEA based on HRT1 (Sce)
- rfk-1: implicated via orthology, IEA based on FMN1 (Sce)
- rfth-1: implicated via orthology, IEA based on RFT1 (Sce)
- rhgf-1: implicated via orthology, IEA based on RhoGEF2 (Dme)
- rml-1: implicated via orthology, IEA based on UGP1 (Sce)
- rod-1: implicated via orthology, IEA based on rod (Dme)
- rpb-7: implicated via orthology, IEA based on RPB7 (Sce)
- rpl-27A: implicated via orthology, IEA based on RpL27A (Dme)
- rpl-30: implicated via orthology, IEA based on RPL30 (Sce)
- rpn-5: implicated via orthology, IEA based on RPN5 (Sce)
- rpt-1: implicated via orthology, IEA based on RPT1 (Sce)
- rpt-6: implicated via orthology, IEA based on RPT6 (Sce)
- saps-1: implicated via orthology, IEA based on fmt (Dme)
- sav-1: implicated via orthology, IEA based on sav (Dme)
- scc-2: implicated via orthology, IEA based on SCC2 (Sce)
- scd-2: implicated via orthology, IEA based on ALK (Hsa), Alk (Dme)
- scpl-4: implicated via orthology, IEA based on ttm2 (Dme)
- sec-61.G: implicated via orthology, IEA based on SSS1 (Sce)
- set-12: implicated via orthology, IEA based on Set2 (Dme)
- sin-3 (Paired amphipathic helix protein sin-3): implicated via orthology, IEA based on Sin3A (Dme)
- smo-1: implicated via orthology, IEA based on SMT3 (Sce)
- snu-13: implicated via orthology, IEA based on SNU13 (Sce)
- sod-2: implicated via orthology, IEA based on SOD2 (Sce)
- sod-3: implicated via orthology, IEA based on SOD2 (Sce)
- spat-3: implicated via orthology, IEA based on Sce (Dme)
- spop-1: implicated via orthology, IEA based on rdx (Dme)
- src-1: implicated via orthology, IEA based on Src64B (Dme)
- sta-1: implicated via orthology, IEA based on Stat92E (Dme)
- sta-2 (Signal transducer and activator of transcription b): implicated via orthology, IEA based on Stat92E (Dme)
- stdh-1: implicated via orthology, IEA based on IFA38 (Sce)
- stdh-2: implicated via orthology, IEA based on IFA38 (Sce)
- stdh-3: implicated via orthology, IEA based on IFA38 (Sce)
- stdh-4: implicated via orthology, IEA based on IFA38 (Sce)
- swsn-1: implicated, IMP PMID:32494730
- swsn-4: implicated via orthology, IEA based on SNF2 (Sce) | implicated, IMP PMID:32494730
- syx-7: implicated via orthology, IEA based on Syx7 (Dme)
- T01G1.4 (Alkyl transferase): implicated via orthology, IEA based on RER2 (Sce)
- T23G7.3: implicated via orthology, IEA based on PXR1 (Sce)
- T24D5.4: implicated via orthology, IEA based on wts (Dme)
- tag-266: implicated, ISO PMID:16854972
- tbc-19 (TBC1 domain family member 2B): implicated via orthology, IEA based on MSB3 (Sce)
- tbc-6: implicated via orthology, IEA based on MSB3 (Sce)
- tbx-2: implicated via orthology, IEA based on TBX2 (Hsa), bi (Dme)
- tiar-1: implicated via orthology, IEA based on Rox8 (Dme)
- tiar-2: implicated via orthology, IEA based on Rox8 (Dme)
- tomm-20: implicated via orthology, IEA based on tomboy20 (Dme)
- top-1: implicated via orthology, IEA based on TOP1 (Sce)
- top-2: implicated via orthology, IEA based on TOP2 (Sce)
- tpi-1: implicated via orthology, IEA based on TPI1 (Sce)
- tpk-1: implicated via orthology, IEA based on THI80 (Sce)
- tra-1: implicated via orthology, IEA based on Gli2 (Mmu), ci (Dme)
- trpp-1: implicated via orthology, IEA based on BET5 (Sce)
- trt-1: implicated, IMP (ok410) PMID:33693840
- tsg-101: implicated via orthology, IEA based on TSG101 (Dme)
- tsp-12: implicated, IMP PMID:25978409
- tsp-14: implicated, IMP PMID:25978409
- tsp-21 (Tetraspanin-21): implicated, IMP PMID:25978409
- txt-2: implicated via orthology, IEA based on grp (Dme)
- tyms-1: implicated via orthology, IEA based on Ts (Dme)
- ubc-9: implicated via orthology, IEA based on UBC9 (Sce)
- unc-59: implicated via orthology, IEA based on pnut (Dme)
- unc-62: implicated via orthology, IEA based on CUP9 (Sce)
- vab-10: implicated via orthology, IEA based on shot (Dme)
- vab-19: implicated, IMP (e1306) PMID:21572423
- ver-1: implicated via orthology, IEA based on Pvr (Dme)
- ver-3: implicated via orthology, IEA based on Pvr (Dme)
- ver-4: implicated via orthology, IEA based on Pvr (Dme)
- vha-11: implicated via orthology, IEA based on Vha44 (Dme)
- vps-16: implicated via orthology, IEA based on Vps16A (Dme)
- vps-18: implicated via orthology, IEA based on dor (Dme)
- vps-22: implicated via orthology, IEA based on lsn (Dme)
- vps-25: implicated via orthology, IEA based on Vps25 (Dme)
- vps-33.1: implicated via orthology, IEA based on car (Dme)
- vps-36: implicated via orthology, IEA based on Vps36 (Dme)
- wts-1: implicated via orthology, IEA based on wts (Dme)
- xpf-1: implicated via orthology, IEA based on RAD1 (Sce)
- Y43D4A.6: implicated via orthology, IEA based on grp (Dme)
- Y65B4A.8: implicated via orthology, IEA based on CAB4 (Sce)
- Y71H2AM.6: implicated via orthology, IEA based on CAB2 (Sce)
- Y87G2A.13: implicated via orthology, IEA based on emei (Dme)
- yap-1: implicated via orthology, IEA based on yki (Dme)
- yars-1: implicated via orthology, IEA based on TYS1 (Sce)
